Organism: Mus musculus
Source: miEAA, GO Annotations indirect mature

microRNAs (20):
mmu-miR-132-3p mmu-miR-136-5p mmu-miR-149-5p mmu-miR-181a-5p mmu-miR-22-3p mmu-miR-223-3p mmu-miR-30e-5p mmu-miR-324-3p mmu-miR-329-3p mmu-miR-340-5p mmu-miR-34b-5p mmu-miR-362-3p mmu-miR-362-5p mmu-miR-369-3p mmu-miR-374c-5p mmu-miR-425-5p mmu-miR-466f-3p mmu-miR-466i-3p mmu-miR-669f-3p mmu-miR-7b-5p

microRNA set: positive regulation of microtubule nucleation (GO:0090063)
